Organism: Homo sapiens
Source: DisGeNET, curated associations
Class: Disease or Syndrome

Associated genes (5):
- NIPBL (NIPBL cohesin loading factor): score 0.70; CTD, GENOMICS_ENGLAND, UNIPROT; 16 papers
- RAD21 (RAD21 cohesin complex component): score 0.30; CTD; 0 papers
- SMC1A (structural maintenance of chromosomes 1A): score 0.30; CTD; 0 papers
- SMC3 (structural maintenance of chromosomes 3): score 0.30; CTD; 0 papers
- BRD4 (bromodomain containing 4): score 0.30; CTD; 1 papers

Disease: Cornelia de Lange Syndrome 1
UMLS: C4551851
